Set: Progenitor 3 3 Thion Et Al. 2018
Species: Homo sapiens
Database: Enrichr library MAGNET 2023
Set type: genes differentially expressed in disease samples or models against controls
Resource: https://magnet-winterlab.herokuapp.com/

Genes (1330):
AAAS, ABCB8, ABCF1, ABHD11, ABHD17A, ACAA2, ACACA, ACAT2, ACD, ACO2, ACP1, ACSL3, ACTG1, ACTN2, ADAM19, ADAMTS9, ADK, ADORA2B, ADSL, AGPS, AHNAK, AHSA1, AIDA, AIMP1, AK3,
AK4, AK8, ALAD, ALDH5A1, ALG14, ALG6, ALKBH5, ALYREF, ANAPC15, ANGPT2, ANGPTL4, ANLN, ANP32B, ANP32E, ANPEP, ANTXR2, ANXA11, ANXA2, AP1M1, AP1S1, AP3S1, AP5B1, APAF1, APLNR, APMAP,
APRT, ARFGEF2, ARFIP2, ARHGAP15, ARHGAP21, ARHGAP23, ARHGDIB, ARHGEF39, ARID3A, ARL2, ARL6, ARL6IP1, ARPC1B, ARPC3, ARPC5, ARPP19, ARRDC4, ASCC2, ASF1B, ASH2L, ASNS, ASNSD1, ASPM, ASPNAT, ATAD5,
ATG7, ATG9B, ATOX1, ATP5F1B, ATP5F1C, ATP5F1D, ATP5IF1, ATP5MC1, ATP5MC2, ATP5MC3, ATP5MF, ATP5PD, ATP5PF, ATP5PO, ATP6V0D1, ATP6V1A, ATP6V1B2, ATP6V1E1, ATP6V1H, ATPAF2, ATRNL1, ATXN10, AURKA, AURKAIP1, AURKB,
AVPI1, AXIN1, B3GLCT, B3GNT8, B4GALNT1, B9D1, BAD, BAG1, BAIAP2, BAK1, BANF1, BATF, BCAR3, BCAT2, BCL11A, BCL2L13, BCL7A, BDH1, BDP1, BIRC5, BLM, BLMH, BLOC1S1, BMP7, BOLA2,
BOLA3, BORA, BRAF, BRD7, BRIP1, BRIX1, BTBD1, BTF3, BUB1B, C1QBP, C2CD5, CACFD1, CALM3, CAMK2D, CAPN2, CAPRIN1, CARHSP1, CASKIN2, CASP7, CBFB, CBLN2, CBX5, CCAR1, CCDC120, CCDC124,
CCDC127, CCDC167, CCDC18, CCDC28B, CCDC50, CCDC86, CCL28, CCNB1, CCND2, CCNE1, CCNE2, CCNG1, CCNH, CCNYL1, CCSAP, CCT3, CCT6A, CCT8, CD28, CD69, CD79B, CDC20, CDC25A, CDC25B, CDC25C,
CDC45, CDC6, CDC7, CDCA2, CDCA3, CDCA5, CDCA7L, CDCA8, CDK1, CDK16, CDK2, CDK4, CDKN3, CDON, CDPF1, CDR2L, CDT1, CDV3, CELA1, CENPA, CENPB, CENPF, CENPH, CENPI, CENPK,
CENPL, CENPN, CENPP, CENPQ, CENPT, CENPW, CEP104, CEP128, CEP19, CEP55, CEP57L1, CEP78, CEP83, CEP89, CERCAM, CERS6, CETN3, CFAP45, CFB, CFDP1, CFP, CHAC1, CHAF1A, CHAF1B, CHCHD1,
CHCHD6, CHD4, CHEK1, CHEK2, CHTF18, CIT, CITED2, CKAP2L, CKAP5, CLEC10A, CLEC11A, CLHC1, CLIC4, CLN6, CLNS1A, CLSPN, CLSTN3, CLTB, CMBL, CMC1, CMPK2, CNN3, CNOT6, COA3, COA4,
COA5, COBLL1, COL2A1, COMMD1, COPE, COPS2, COPS3, COPS5, COPS6, COPS8, COPZ1, COQ7, CORO1C, COX14, COX19, COX4I1, COX5A, COX5B, COX6A1, COX6B1, COX6C, COX7A1, COX7C, COX8A, COXFA4,
CROCC, CS, CSDE1, CSNK1D, CSRP1, CSRP2, CSTB, CTDSP1, CTDSP2, CTDSPL, CTNNBL1, CTPS1, CUL4B, CUL7, CUTA, CWC22, CYC1, CYTL1, DAB2, DAB2IP, DARS1, DBF4, DBI, DCAF7, DCBLD1,
DCP2, DCPS, DCTD, DCTN3, DCTPP1, DDAH1, DDX1, DDX11, DDX41, DDX46, DDX54, DEF6, DEK, DEPDC1B, DERA, DGCR8, DHPS, DHRS4, DHX29, DIS3L, DLGAP5, DLST, DNAJC11, DNAJC19, DNAJC2,
DNAJC8, DNASE1L3, DNMT1, DNPH1, DNTTIP1, DOK2, DOK4, DPM3, DPP3, DPP7, DPP8, DPP9, DPY30, DRC4, DROSHA, DRP2, DSCC1, DSN1, DTNBP1, DTYMK, DUSP23, DUSP4, DYNC1I2, DYNC2H1, DYNLL2,
DYNLRB1, DYRK3, E2F1, E2F6, E2F8, ECE1, ECE2, ECHS1, ECI1, ECT2, EDNRA, EDNRB, EEF1A1, EEF1E1, EEF1G, EFCAB11, EFTUD2, EGFL7, EHD1, EIF2B1, EIF2B5, EIF3H, EIF3I, EIF3K, EIF3L,
EIF4A1, EIF4A3, EIF4ENIF1, EIF4G1, EIF5A, ELMO2, ELOF1, ELOVL6, ELP6, EMB, EMC2, EMC6, EMILIN1, EMILIN2, EML3, EMP1, EMP3, ENHO, ENPP7, ENTPD7, ERH, ERI3, ESCO2, ETF1, ETFA,
ETFB, ETHE1, ETS2, EYA3, EZH2, EZR, F2R, FABP5, FAH, FAHD2A, FAM107B, FAM110B, FAM162A, FANCD2, FANCI, FANCM, FARSB, FBL, FBLL1, FBXO21, FBXW8, FEM1B, FEN1, FGD1, FIGNL1,
FKBP1A, FKBP8, FLNA, FLOT2, FN1, FNTB, FOXM1, FOXRED2, FXR1, FXYD5, GALE, GALK1, GAPDH, GAS2L3, GAS7, GATAD1, GEMIN6, GEMIN7, GFM1, GFM2, GGA2, GIMAP4, GINS1, GINS2, GINS4,
GJA1, GLIPR2, GLO1, GLRX, GLRX5, GNAI2, GNG12, GNG2, GNL3, GNPTAB, GOSR2, GPATCH4, GPC1, GPN3, GPR19, GPRASP3, GPSM2, GPX1, GPX4, GRB10, GRK5, GSPT2, GSS, GSTM1, GSTM2,
GSTO1, GSTZ1, GTF2F1, GTF2F2, GTF2H1, GTF2H4, GTF3C1, GTF3C3, GTF3C5, GTPBP8, GTSE1, GYG1, GYPC, H1-0, H19, HAT1, HAUS4, HAUS5, HAUS8, HDAC3, HDDC2, HDGF, HELB, HEMK2, HIC2,
HINT1, HIPK2, HIRIP3, HLX, HMGB2, HMGCS1, HMGN1, HMGN2, HMGN5, HNRNPAB, HNRNPC, HNRNPLL, HNRNPM, HOMER1, HPRT1, HRAS, HS2ST1, HS3ST1, HSP90AB1, HSPA12B, HSPA9, HSPBP1, HSPE1, HTATIP2, HTT,
HYPK, IBTK, ICA1, ICAM2, ICOS, ID1, IDH3B, IFITM1, IFITM2, IFITM3, IFT27, IGF2, IGF2BP3, IGF2R, IGSF10, IL20RB, IL3RA, ILF2, ILF3, IMMT, IMP4, IMPA2, IMPDH1, INCENP, INSIG1,
INSL6, INTS1, INTS9, IPO4, IPO5, IQGAP1, IQGAP2, IRAK1BP1, ITGAL, ITGB1BP1, ITGB3BP, JDP2, JMJD7, KANK2, KARS1, KATNB1, KCNAB2, KCNK5, KCTD10, KCTD5, KIF15, KIF18A, KIF18B, KIF20B, KIF22,
KIF23, KIF24, KIF2C, KIF4A, KNOP1, KNSTRN, KNTC1, KPNA1, KPNA2, KRT10, KXD1, L2HGDH, LAGE3, LAMC1, LAMTOR1, LANCL2, LBP, LEO1, LGALS1, LGALS3, LGALSL, LHFPL6, LIG1, LIN54, LMNB2,
LONP1, LPL, LRRC25, LRRC49, LSM3, LSM4, LSM5, LSM7, LSM8, LUZP1, LXN, LYPLAL1, MAD2L1, MAP2K4, MAP3K11, MAP3K6, MAP4K1, MAPK1, MAPK3, MAPK6, MAPKAP1, MAPKAPK2, MARCKSL1, MBD3, MBD4,
MBOAT1, MCM10, MCM2, MCM3, MCM4, MCM5, MCM6, MCM7, MCOLN2, MCTS1, MDH2, MDK, MED16, MED4, MED9, MEGF9, MELK, METAP1, METRN, METTL6, MEX3A, MFSD6, MGMT, MGST1, MGST3,
MICAL2, MIEN1, MIF, MILR1, MIS18BP1, MKKS, MLF1, MLF2, MMP13, MMS22L, MNAT1, MNS1, MOB3B, MOK, MORF4L2, MPHOSPH6, MRE11, MRPL11, MRPL12, MRPL14, MRPL17, MRPL23, MRPL27, MRPL28, MRPL3,
MRPL30, MRPL34, MRPL36, MRPL4, MRPL40, MRPL42, MRPL43, MRPL48, MRPL50, MRPL54, MRPS12, MRPS16, MRPS18A, MRPS21, MRPS24, MRPS27, MRPS28, MRPS33, MRS2, MSH6, MSTO1, MTA3, MTBP, MTCH2, MTHFD1,
MTMR9, MTSS1, MTUS2, MTX1, MVD, MVK, MYEF2, MYLK, MYO5A, N4BP2, NAA15, NAA20, NAA38, NAA40, NABP2, NACA, NANS, NAP1L1, NAPEPLD, NASP, NCAPD2, NCAPG2, NCAPH, NCBP1, NCK2,
NDC1, NDC80, NDN, NDST1, NDUFA10, NDUFA11, NDUFA12, NDUFA13, NDUFA2, NDUFA3, NDUFA7, NDUFA8, NDUFA9, NDUFAB1, NDUFB11, NDUFB6, NDUFB7, NDUFB8, NDUFC1, NDUFS2, NDUFS4, NDUFS6, NDUFS7, NDUFS8, NDUFV2,
NDUFV3, NECAP1, NEDD1, NEDD4, NEDD8, NEDD9, NELFE, NES, NET1, NETO2, NEURL2, NFIL3, NHERF1, NHERF2, NHP2, NIF3L1, NIP7, NKIRAS2, NME1, NME2, NME4, NME6, NMRAL1, NOC2L, NOP58,
NOSTRIN, NPC2, NPM1, NQO2, NR1H3, NRAS, NSF, NSL1, NSMCE1, NT5C3B, NTAN1, NUDT1, NUDT2, NUDT21, NUDT5, NUP107, NUP133, NUP155, NUP160, NUP205, NUP210, NUP50, NUP85, NUP93, NUS1,
NUSAP1, NXN, NXT1, OAT, OCRL, OGDH, OIP5, OLA1, OPA3, OPN3, ORC6, OSBPL5, OST4, OSTC, OTUB1, OTUB2, P2RY14, PA2G4, PABPC1, PABPC4L, PAFAH2, PALB2, PANK1, PAOX, PAPSS2,
PARK7, PARP1, PARPBP, PBDC1, PBK, PCBD2, PCBP1, PCBP2, PCBP4, PCNT, PDAP1, PDCD5, PDE6D, PDHA1, PDK3, PDLIM7, PDS5B, PDXK, PDZD11, PEBP1, PEG3, PEX19, PFKM, PFN1, PGAM5,
PGD, PGLS, PGM1, PHB2, PHPT1, PI4K2B, PIDD1, PIF1, PIGA, PIH1D1, PITPNM2, PITRM1, PIWIL2, PKM, PLAGL2, PLEC, PLEKHA8, PLEKHF1, PLEKHG3, PLIN3, PLK1, PLK2, PLP2, PLSCR1, PLXNA2,
PLXNC1, PLXND1, PMAIP1, PMF1, PML, PMVK, PNKD, POLA2, POLD1, POLD2, POLDIP2, POLE, POLE3, POLH, POLR2D, POLR2F, POLR2L, POLR3K, POMP, POP4, POP5, PPA1, PPARG, PPDPF, PPFIBP1,
PPIA, PPIC, PPIG, PPIL1, PPM1G, PPP1CA, PPP1R11, PPP1R16A, PPP1R3G, PPP2R2D, PPP2R5C, PPP4C, PRC1, PRDX2, PRDX4, PRELID1, PREP, PRIM2, PRKACA, PRKAR2B, PRMT3, PRMT6, PRMT7, PRPF8, PRR11,
PSAT1, PSIP1, PSMA3, PSMA4, PSMA5, PSMA7, PSMB1, PSMB2, PSMB3, PSMB4, PSMB5, PSMB6, PSMB7, PSMC1, PSMC3, PSMC3IP, PSMC4, PSMC5, PSMD12, PSMD2, PSMD8, PSME3, PSMG1, PSTPIP1, PTER,
PTGES3L, PTK2, PTK7, PTPN11, PTPRE, PTPRVP, PTRH1, PUS1, PVR, PYCR3, PYGB, RAB32, RAB38, RAB3D, RAB8A, RABGGTB, RABL3, RAD18, RAD50, RAD51C, RAD54B, RAD54L, RAN, RANBP1, RANGAP1,
RANGRF, RAPGEF3, RARRES1, RARS1, RASL11B, RBCK1, RBFA, RBM17, RBMS1, RCC1, RCN3, RECQL4, REEP1, RELT, RFC1, RFC2, RFC3, RFC5, RFTN1, RHOBTB3, RHOD, RILPL2, RIPK3, RLIM, RNASEH2B,
RNASEH2C, RNF10, RNF144A, RNF187, RNF26, RNFT2, RNPEP, RNPS1, ROMO1, RPA1, RPA2, RPA3, RPGRIP1, RPL10, RPL10A, RPL13A, RPL18, RPL19, RPL21, RPL22, RPL22L1, RPL23A, RPL24, RPL27, RPL29,
RPL36, RPL37, RPL4, RPL41, RPL7L1, RPL8, RPL9, RPLP1, RPLP2, RPS11, RPS12, RPS17, RPS19BP1, RPS2, RPS20, RPS24, RPS26, RPS27A, RPS27L, RPS3, RPS4X, RPS5, RPS7, RPS8, RPSA,
RRM1, RRM2, RSL1D1, RTKN2, RTTN, RUVBL1, RUVBL2, RWDD1, S100A13, SACK1D, SAE1, SAG, SAMD10, SAPCD2, SATB1, SCAF11, SCAND1, SCEL, SDHB, SEC22B, SERBP1, SERF1A, SERF2, SF3A1, SF3B2,
SF3B3, SF3B5, SFXN1, SFXN5, SH3BGRL, SH3BGRL3, SH3PXD2B, SH3YL1, SHMT1, SIK1, SIVA1, SKA2, SKA3, SKIC8, SLC10A7, SLC12A7, SLC16A10, SLC25A10, SLC25A20, SLC25A24, SLC25A3, SLC2A3, SLC35G1, SLC6A13, SLK,
SMAD5, SMARCA1, SMARCA4, SMARCAD1, SMARCB1, SMARCC1, SMARCE1, SMC1A, SMC2, SMC4, SMCO4, SMDT1, SMIM12, SMTN, SMYD2, SND1, SNF8, SNRNP35, SNRPA, SNRPB, SNRPD1, SNRPD2, SNRPD3, SNRPF, SNRPG,
SNW1, SNX12, SNX2, SOD1, SORBS3, SOX12, SPAG4, SPAG5, SPATA24, SPC24, SPC25, SPDL1, SPG7, SPIDR, SPRYD4, SPTAN1, SQLE, SRI, SRRD, SRRT, SRSF1, SRSF4, SSNA1, SSRP1, SSTR3,
SSU72, ST8SIA4, STARD4, STARD7, STIP1, STK39, STMN1, STRAP, STUB1, STX6, STX8, SUB1, SUCLG2, SUMO1, SUSD1, SUV39H1, SUZ12, SYNJ2BP, SZRD1, TAF10, TAF1D, TAGLN2, TALDO1, TAMM41, TBC1D10B,
TBC1D13, TBC1D24, TBCA, TBCD, TCEA3, TCEAL8, TCF12, TCF19, TCF25, TCP1, TECR, TFDP1, TFG, TFIP11, TFRC, TGM1, THBD, THOC5, THOC6, THOC7, THRAP3, THUMPD1, THYN1, TIMCC, TIMELESS,
TIMM10B, TIMM17B, TIMM44, TIMM50, TIMM8B, TIPIN, TK1, TMEM107, TMEM126A, TMEM14C, TMEM154, TMEM167A, TMEM205, TMEM242, TMEM25, TMEM256, TMEM258, TMEM38B, TMEM97, TNIK, TNNI2, TNNT1, TOMM22, TONSL, TOP2A,
TPCN1, TPD52, TPI1, TPM1, TPM4, TPMT, TPX2, TRABD, TRAK2, TRAPPC1, TRAPPC2L, TRAPPC3, TRAPPC6A, TRIM25, TRIM27, TRIM28, TRIM59, TRIOBP, TRMT1, TRMT112, TROAP, TRPS1, TSHZ3, TSNAX, TTC39A,
TTC7B, TTK, TUBA1B, TUBA1C, TUBB, TUBB4B, TUBB6, TUBE1, TUBGCP2, TUFM, TXN2, TXNDC5, UACA, UBA1, UBA2, UBAP2, UBE2E2, UBE2K, UBE2L3, UBE2M, UBE2V1, UBE4B, UBL4B, UBL5, UBR2,
UCHL5, UEVLD, UFC1, UMPS, UNG, UQCC2, UQCC5, UQCR10, UQCR11, UQCRB, UQCRC1, UQCRC2, UROD, USP1, USP5, VAC14, VAMP3, VAV3, VCP, VDAC1, VILL, VIM, VKORC1L1, VPS25, VPS26A,
VPS36, VPS45, VPS51, VTI1B, WASF1, WBP11, WDHD1, WDR1, WDR3, WDR70, WDR76, WDR90, WWC2, WWTR1, XIST, XKR5, XPNPEP1, XPO6, XRCC1, XRCC3, YBX1, ZBTB46, ZC2HC1A, ZC3H12D, ZFP41,
ZGRF1, ZNHIT1, ZRANB3, ZW10, ZWILCH
